# hsa-miR-338-5p

Organism: Homo sapiens
Source: Harmonizome dataset TargetScan Predicted Conserved microRNA Targets
Set type: microRNA
Association: target gene-microRNA associations predicted using conserved miRNA seed sequences
Measurement: association by computational motif search

Genes (859):
DSC3, SEC63, HEMGN, TARDBP, FANCM, CA2, PHC3, ATOSA, ARIH1, PAIP2, RHEB, CUL4A, H3-5, WIF1, CCSAP, DYRK4, GTPBP2, PTPRM, LRRC7, FZD7, GUCY1A1, DAAM2, ASAP2, IRF6, AP1B1,
SLIT2, RND3, SLIT3, SH2D1A, CCNL2, MNX1, TSHZ1, PCNX1, STK17B, SIRT1, KLF2, ABTB2, MTF1, ETS1, PIK3C3, LRP2, TNPO1, SEC24A, ZZEF1, CUL2, HOXA10, KCNJ3, ESRRG, NLGN2, TMEM178B,
RSPH3, NSUN7, TBK1, KAT2B, ACVR2A, LRRCC1, IKZF4, ADM, KCNMB2, DAGLA, SYVN1, ARID4B, PCDH20, RBM33, C8orf44-SGK3, CDH13, CERS3, TASOR, ANKRD10, SGK3, HSPA5, KLF13, ARFGEF3, BOC, TBX18,
AZIN1, ZNF830, CFAP418, SLC4A7, MBD5, PTGDR, SLF1, HIPK2, NTF3, ENPP1, PPP6R3, AMOTL1, GATA3, NCK2, CTTN, GOLT1B, ING5, VPS4B, C1orf52, RICTOR, ARHGAP20, PFDN4, CDYL2, PPIP5K1, LDB2,
VEGFC, SATB2, RAB28, CRIPTO, PELI1, PTCH1, RLF, KIAA0408, CSRNP3, ERO1A, BCL9, ANKRD44, SOS2, GDI2, LRRC4, MAGI3, PLEKHA5, PI4K2B, CRAMP1, NSF, NAB1, NR1D1, WDR33, FOXJ3, GOLM2,
EDEM3, TRPC1, NIPBL, SRGAP2, CCDC140, FEM1C, RORA, ANOS1, TBC1D12, AHR, SP2, GCNT2, KLHL6, ARFGAP3, RB1CC1, SF3B6, RAB6B, DENND5B, CD9, TEC, ADARB2, TMEM170B, KL, SPRY4, ZFY,
RGMB, ERRFI1, PTPN21, WDR47, ATXN1, LRP1, PHF20L1, PARD6B, ETS2, WDFY3, BEX2, CXCL14, KDM2A, H3-3B, KDM4B, ALDH1A2, PCGF5, DAZAP1, FAM222A, FAM135B, TAF6, GATA2, CDK17, HMGB3, ARID5B,
RAB18, PPP2R5A, IMPACT, USP25, ATXN10, ID1, NSMCE4A, CNR1, SPRY2, PTCHD1, WAC, PPP2R5C, BICRAL, ADCYAP1, MACF1, PDE10A, RUNX2, BAHCC1, ADGRF5, CPEB3, SRSF10, ATP2C1, BBX, TRIM9, SHANK2,
AMMECR1, TUT4, DLX6, DMD, NF1, MN1, PHF14, PHLPP1, MBNL1, U2SURP, ANP32E, ARHGAP5, STAG2, BAZ1B, DDX5, B3GALT6, NIBAN2, NRP1, MYCN, RING1, EN2, PDE4B, TENM1, CPEB2, ANKH,
LRRTM3, CNTN4, RNF44, SGIP1, ARID2, TAOK3, RGS7, PLCB1, F3, WASF1, CREB3L1, OCIAD1, EGR3, TBC1D30, DYRK1A, NDFIP1, MTMR12, NPAT, CCN2, XK, DICER1, HDAC9, TBX2, FAM193A, ADAMTS3,
TOB1, PAK4, FBXO11, SEMA6A, PAFAH1B1, TSHZ3, AIMP1, SLC23A2, SLC6A1, NPHP3, RBFOX2, VAT1L, GPR26, SEPHS1, NXPH1, HYCC1, TNFSF15, UST, EPAS1, OAZ1, CDCA8, ADAMTS17, TET3, SLMAP, SAFB,
SP8, CBX3, HNRNPUL2, KMT2B, TTC39B, OSM, PICALM, MEIS1, MYCT1, STRN, TIMP3, TSPAN7, ATRNL1, SMARCAD1, NOTUM, SP3, SNRPE, UBLCP1, VAPB, ZFX, BPTF, MPZL2, DLAT, FMNL2, TAF4,
MAFB, DLL1, LIMK2, TVP23B, CIRBP, TVP23C, SENP7, ARHGAP23, MTSS1, MPPED2, RBX1, BTG3, ANKRD12, DOCK3, GRK3, ATP2B1, CPEB4, SELENOI, PTPN9, LYPD6, FERMT2, SLC2A13, SYPL1, FAXC, MAGI1,
DHX40, RUNX1, PNRC1, MIPOL1, CHST12, RAB1A, EPHA7, GAD2, PUM1, GRIA4, CD82, GOLGA2, CALM3, GLYR1, SLC25A12, AXIN2, BDNF, CMTM4, GRB10, SAP30L, KIAA1549L, ARNT, PAQR3, GRIA2, BRWD3,
RPF1, R3HDM2, PDE3B, AMOTL2, RPRD1A, ANKS1B, SERTAD2, ATG14, AHCTF1, SEPTIN7, MAB21L1, GOSR1, MGAT4A, WWC3, HOXA5, RBFOX1, AKAP6, QSER1, FAM234B, ACKR3, PDIA6, GSE1, SKP1, KLF11, PATL1,
ZNF507, ARMC8, SON, PPP1R21, UBE2N, SPRY1, ACBD5, PTGS1, MID2, NXPH2, ID4, ATP11A, FOXD1, KRAS, MSL1, ERC1, SNRK, TAOK1, CA12, CPNE3, JAKMIP3, KANSL2, IREB2, ZBTB46, GPR173,
BRF2, PTAR1, HIF1A, DDX46, FAF2, MAP3K20, MEGF9, NPTX1, UHRF2, EEA1, C1orf21, DMTF1, ZNF25, NFKB1, ASTN1, NR3C1, SEL1L3, TMTC1, RBM27, MSRB3, PDGFB, SPTBN1, FAM168B, ZNF536, ESRP1,
SRC, TET2, FLT1, SLC24A4, TGFBR1, ATRN, WIPF3, BMPR2, FOXA1, HTR2A, FOXN3, DLEU7, CDH8, TRAF3, GFRA2, NDNF, MBNL2, GRM5, HOXB2, RNF180, MARCHF6, MECOM, RAB5C, MAPK1, FNDC3B,
TSC22D2, SPCS2, RNF141, ADGRL2, JMJD1C, PLXNA2, NOG, HNRNPH2, ZNF706, MAPK9, TOX4, ZMYM3, LMO3, SPAST, SEC16B, ZNF521, AMMECR1L, PTPRB, ST8SIA3, ATF7, PPP1CB, HOXC8, KIF3A, MATR3, TMEM41B,
ATP7A, PDGFRA, CRISPLD2, AHDC1, NAA25, ABL2, PLAGL2, POU4F1, SAMD12, STRBP, CLDN18, SETD1A, NUDT15, NUP153, KIF3B, DCUN1D4, UNK, PDPK1, GRM7, GRPEL2, NBEA, NNAT, PPFIA1, MBD2, CLIC4,
CAMK1D, BCL11A, ARHGAP35, KLHL24, ARHGEF7, TCERG1L, EFNA2, SIK3, RNF138, YY1, PRDM10, COG2, GULP1, MYO1E, GNG2, RAPH1, KIAA1671, NTRK3, UBR2, CEBPD, UBASH3B, AKAP12, CACNA1D, CYP26B1, NAMPT,
CIT, ARL8A, BACH2, KCNN2, EP300, BAZ2B, ANGEL2, IPMK, SSX2IP, TRA2B, SIPA1L2, AEBP2, APBA1, KLHL29, MINAR1, CCT3, BTBD3, AFAP1, SMPD3, ARNT2, RFX1, KLF12, CALM1, SYNJ1, PABPC1L2B,
USP15, SUB1, AUTS2, HERC4, RNF139, COL4A5, CHL1, CAST, ARAP2, TAC1, RALGAPB, ZNF770, ZFPM2, SLC35F1, SBNO1, MAPK8IP1, PSD3, RTN4, ARHGAP21, ELFN1, SPATA6, C3orf80, SOX7, MRPS25, RORB,
MITF, BICD2, CEP104, MED13, ENAH, SMARCA2, KMT2C, DDX3X, EBF3, PDIK1L, MYCBP2, JAZF1, PABIR2, PBX3, SULT4A1, SLIT1, FBXL16, HCFC1, LFNG, HOXB3, ZFHX4, STIMATE, KCTD9, TBR1, JMY,
ZNF292, ATAD1, COL5A1, RALGAPA2, NOVA1, SUMO2, CHD1, DNAJC6, GLI3, OXR1, FAM177A1, HORMAD1, FMNL3, INTS6, MIDEAS, BRPF3, ZC3H12B, YWHAG, CSMD2, RAPGEF5, SS18L1, NSD2, PURG, MCTS1, PIK3CD,
PTPRD, PHACTR4, TENM3, SHC3, GTF3C2, SRCIN1, DGKG, EYA4, DMXL2, BCL11B, AAK1, SNX6, RAP1B, TCF12, SLC40A1, PTPN11, PKIA, BRD1, KDM5B, POGLUT3, RAP1GAP, FOXO1, CLIP4, CREBBP, MEIS2,
CCNY, GREM2, ZC3H6, PDS5A, SPOCK1, B4GALT6, SCYL1, PDGFA, MRTFB, ZBTB44, DYRK1B, FGD4, EYA1, CSMD1, YAF2, FRMPD4, FRMD4B, COG3, VGLL4, RASSF8, AP3M1, FRS2, PRR12, IKZF1, UBE2L3,
NPAS4, ZNF236, LMO4, ROR2, BMI1, NCOA3, LIMD2, ZSWIM6, PPP3CA, ZCCHC24, COMMD3-BMI1, MYT1L, NANOS1, TEAD1, CTBP2, EML1, SIX1, SLC4A4, SCAI, PPM1B, SAMD4A, KATNBL1, CREBRF, HECTD4, PAN3,
HNRNPD, RUNX3, ZNF362, ZFP36L2, SREK1IP1, EXOC5, SPTSSA, IPO7, TRERF1, FAM76B, CECR2, PPARGC1B, NCOR1, ATP2A2, ZNF793, ZBTB43, MARCKS, TULP4, CPT1A, PKN2, APPL1, SPOP, LCORL, BCORL1, MAP2K7,
DLC1, CUL3, TMEM33, ETNK1, OTX2, HDAC4, CAMTA1, NCOA1, LIN54, ELAVL2, PTP4A1, CACNB4, MON2, MICU3, KLHL14, PCDH17, FOXP2, ZDHHC21, TLK1, NEXMIF, TPRG1, FGF9, CAB39, SOX6, NUDT4,
CDK5R1, CNTD1, SLCO3A1, CRIM1, UBL3, DCC, CADM2, IRS1, FBXO45, SYNCRIP, CSNK1G1, BRD3, APBB2, HLF, FRMD4A, AFDN, MTDH, SNTB1, SNX29, TRPM7, ATXN7L1, CXCL12, CDK12, BCLAF3, NR4A3,
DNAJC21, CD28, LEPROT, PJA2, MEF2A, ITCH, RAB3B, BCAT1, B4GALT5, UBE2G1, SYT1, APOOL, PPM1E, KCTD15, ASXL1, DNAJC18, RAP2C, CDON, MCF2L, NEUROD4, PPARGC1A, IL6R, RCOR1, CCNT2, CREB1,
TRPS1, STARD13, PRP4K, PHIP, FUT9, A1CF, BCL2L11, SLITRK4, RREB1, ZFAND5, IPPK, MEF2C, RSBN1, SCAMP1, DNM3, QKI, ZNF609, MEF2D, NEGR1, ZNF831, LINC02898, CLTC, THRB, MTMR6, RAB14,
SEPSECS, PIP4K2B, HCN1, SLC6A17, ZNF148, ATRX, INO80D, HIC2, TMEM242, NUFIP2, NR5A2, KCNN3, GSK3B, UBE2H, ATP11C, LRATD1, BNC2, TANC2, MTCL3, RAB22A, PRR11, SF3B3, CCDC6, CNOT6L, PPM1A,
GATAD2B, GRIN2A, OSBPL8, GABRB2, HIPK1, AP1G1, HSPA12A, ONECUT2, NFIA

Link: http://www.targetscan.org/cgi-bin/targetscan/vert_70/targetscan.cgi?mirg=hsa-miR-338-5p
